glycosylceramide catabolic process
Bos taurus, Gene Ontology annotations

The chemical reactions and pathways resulting in the breakdown of glycosylceramides, any compound formed by the replacement of the glycosidic hydroxyl group of a cyclic form of a monosaccharide (or derivative) by a ceramide group.

Identifier: GO:0046477
Synonyms: glycosylceramide breakdown; glycosylceramide catabolism; glycosylceramide degradation
Parent terms: is a glycosylceramide metabolic process; is a glycosphingolipid catabolic process; is a ceramide catabolic process
Child terms with annotated genes: glucosylceramide catabolic process (2); galactosylceramide catabolic process (1)
Aspect: biological process
Evidence codes: IBA biological aspect of ancestor

Genes annotated directly (1):
- GBA3 (glucosylceramidase beta 3): involved in, IBA

Further genes annotated to more specific terms (3):
GALC, GBA1, GBA2
